FOXN2 (forkhead box N2)
Homo sapiens, ChEA3 tissue library, breast

Content: genes co-expressed with the factor in samples of this tissue

Co-expressed genes (300):
MOB1A, BNIP2, ATE1, WDR44, TBC1D23, AGTPBP1, RNF138, MTPN, RIOK3, MBNL1, KIF2A, PCGF5, RAB8B, MOB1B, CDC42SE2, NXT2, C9orf72, ARMC8, LYSMD3, DCK, KIAA1586, RCHY1, ARL6IP6, FGFR1OP2, USP12,
MIER1, TBPL1, MCTP1, ZBTB34, PCNP, ATF2, BACH1, CNST, VAMP7, ZFAND1, ANKRD28, NCOA4, CREB1, SSX2IP, SLF1, EIF1B, MTRF1L, TXNL4B, WDFY1, DCLRE1A, DIMT1, MORC3, RP11-632K20.7, PDCD10, C3orf38,
CGRRF1, ABI1, PRIMPOL, LGALSL, IPO11, PLEK, SRFBP1, MTRNR2L7, CGGBP1, TEC, STXBP3, FBXL4, UIMC1, TTC33, LIN7C, NEDD1, MTHFD2L, SUSD1, NIN, NT5C3A, RP11-550F7.1, OSBPL8, CAAP1, RP11-206L10.8, MFSD1,
SEPTIN7, CEP44, CASP3, CLEC12A, ATP11B, MBNL3, RAP1B, PIK3CG, CMPK1, ZBTB14, EPS15, ARHGAP18, VWA8, ELOVL7, SLC9A9, METTL4, AC093616.4, STX11, ZNF267, PPIL4, CCT6A2P, ABCC4, ARK2N, PIP4P2, ACTR3,
RMC1, ISCA1, CCSAP, USP15, ASF1A, CRBN, SAXO6, P2RY1, NPL, NDUFAF4, C6orf62, CSNK1G3, ARL15, WASHC4, CCDC82, FRMD3, XPNPEP1, CTD-2021K4.1, RNF6, DAPP1, YPEL5, TLK1, SHOC2, AL078584.1, BLTP3B,
LYPLAL1, RAP2B, STX7, RHBDD1, DOK2, RIT1, MTMR2, TM6SF1, SLC71A1, PTPN12, LZIC, SWT1, PGRMC1, SNAP23, ARL6IP5, ZUP1, MANEA, BRWD3, LIMS1, SKAP2, MNDA, STARD3NL, BLZF1, SH3BGRL2, EAF2,
PAIP2, RSU1, HNRNPLL, MCEMP1, ASS1P1, XK, CD58, DCUN1D1, GUCY1B1, MMD, FCER1G, P2RX1, IL7, VPS37A, RP3-370M22.8, MPP1, OSBPL11, ZNF438, CTD-3092A11.1, MAPRE2, MAP4K5, OBI1, CD244, CLEC4A, BIN2,
P2RY10, MLH3, GOLT1B, POLR3G, HMGB1P14, MTMR6, PIKFYVE, RGS10, PPM1A, UXS1, NFE2, MED12L, P2RY12, GABPA, DENND4A, SNCA, ALOX12, CMTM2, ABHD5, CAPZA2, RGS18, FANCB, PPP1CB, GNPDA2, ACRBP,
STK17B, IFRD1, TNFSF4, LSMEM1, CLEC1B, AC007906.1, PIP4K2A, RAB4A, NPAT, ITGB3, GRAP2, LRRC8D, CAVIN2, SRGN, TVP23B, CXCR2P1, RAB11FIP2, GPR18, POLR2M, NCK1, H2AC6, MPIG6B, TMEM140, OST4, GP1BA,
FHIP2A, DNAJB14, ENKUR, LRRC40, PPBPP2, SCFD2, HEMGN, RAP2A, MTM1, MFAP3L, RAB37, PSTPIP2, ANO6, TUBB1, LY6G6F, SCLT1, PF4, GCOM1, RP11-1180F24.1, PXT1, SELP, RRM2P3, STON2, SPX, ATL1,
SLFN14, MYL12A, WASF3, HACD4, TBC1D15, UBE2J1, PRKCB, PTP4A2P2, SAMTOR, CDC14B, SMAD5, MORC1, NRBF2, OR2B2, SACM1L, JAK2, PPBP, TRIM40, GATA1, CARD16, TREML1, CAPZA1, C18orf54, ZNF271P, ZDHHC2,
NRGN, DPH3, MAGOHB, CFAP161, CMTM5, AC006116.27, PTCRA, AKIRIN2, EFHC2, SP4, MAX, RP11-632K20.2, DDX11L10, TMX1, DPYD, ADGRE1, DNM3, KLHL15, RLIM, H3C10, NAT8B, ZCCHC10, THAP1, BMP6, RO60
